Organism: Homo sapiens
Source: Enrichr library Orphanet Augmented 2021
Set type: genes associated with a disease
Resource: http://www.orphadata.org/

Genes (101):
ADAM15, AKAP1, ANKRD52, ATP13A1, ATP1A1, ATP2A2, ATXN2L, BAG6, BAHD1, BCL9, BLTP2, BRPF3, CABLES2, CAMSAP3, CANT1, CASZ1, CC2D1A, CCDC85C, CDC42BPG, CLSTN1, CLUH, CNKSR1, CNNM3, CNNM4, CPSF1,
CPSF7, CRACR2B, CRAMP1, DDR1, DLST, DNAAF5, DNM2, DVL3, EDC4, EIF4G1, ELMO3, FOXP4, GANAB, GBF1, GCN1, GPR107, INTS1, JUP, LMTK2, LSM14B, MARK2, MAST2, MOGS, NACC1, NECTIN1,
NEURL4, NHSL3, NOP9, NRARP, OVOL1, PAK4, PCNX3, PIGO, PPP1R16A, PRPF8, PRRC2A, PTPN23, RAB40C, RABL6, RAPGEFL1, RBBP8NL, REPIN1, SACK1H, SCRIB, SEC16A, SEC24C, SEMA4B, SETD1A, SIPA1L3, SLC29A2,
SLC9A1, SLC9A3, SMG5, SMPD4, SNRNP200, SREBF2, STARD10, STK35, SYVN1, TAF4, TAOK2, TJP3, TM9SF4, TMEM63B, TMEM94, TPRN, UBA1, UBQLN4, UPF1, USP19, VPS37C, YTHDF1, ZDHHC5, ZNF282, ZNF687,
ZNF768

Set: Jalili syndrome ORPHA:1873
